Organism: Homo sapiens
Source: Harmonizome dataset GO Biological Process Annotations 2025
Set type: biological process
Association: gene-biological process associations from curated gene annotations
Measurement: association by literature curation

Genes (8):
JAK1, STAT1, JAK3, TSLP, STAT5A, IL2RG, IL7R, IL7

Gene list: cellular response to interleukin-7
Link: http://amigo.geneontology.org/amigo/term/GO:0098761
